Focal Clonic Seizures
Homo sapiens, Harmonizome dataset DisGeNET Gene-Disease Associations

Link: https://www.disgenet.org/browser/0/1/0/C0752323
Set type: disease
Association: gene-disease associations curated from genetic association studies
Measurement: genetic association by data aggregation from genome-wide association and other genetic association studies

Genes (12):
CDKL5, GABRA1, GABRG2, KCNQ2, KCNQ3, PCDH19, RARS2, SCN1A, SCN1B, SCN2A, SCN9A, STXBP1
